Organism: Homo sapiens
Source: Probes & Drugs

Targets (6):
- GABRA1 (gamma-aminobutyric acid type A receptor subunit alpha1): biochemical pActivity 8.14
- GABRA2 (gamma-aminobutyric acid type A receptor subunit alpha2): biochemical pActivity 8.21
- GABRA3 (gamma-aminobutyric acid type A receptor subunit alpha3): biochemical pActivity 8.29
- GABRA5 (gamma-aminobutyric acid type A receptor subunit alpha5): biochemical pActivity 8.11
- GABRB2 (gamma-aminobutyric acid type A receptor subunit beta2): biochemical pActivity 8.11
- GABRG2 (gamma-aminobutyric acid type A receptor subunit gamma2): biochemical pActivity 8.11

Compound: Pyrazolam
